Organism: Homo sapiens
Source: miEAA, GO Annotations indirect mature

microRNAs (11):
- hsa-miR-5689
- hsa-miR-603
- hsa-miR-4672
- hsa-miR-329-3p
- hsa-miR-4643
- hsa-miR-148b-3p
- hsa-miR-30b-5p
- hsa-miR-466
- hsa-miR-362-3p
- hsa-miR-3941
- hsa-miR-8485

microRNA set: regulation of neurotrophin TRK receptor signaling pathway (GO:0051386)
